Organism: Homo sapiens
Source: miEAA, GO Annotations indirect mature

microRNAs (1):
hsa-miR-375-3p

microRNA set: diuretic hormone activity (GO:0008613)
